L-glutamate catabolic process
Gallus gallus, Gene Ontology annotations

The chemical reactions and pathways resulting in the breakdown of L-glutamate.

Identifier: GO:0006538
Synonyms: glutamate breakdown; glutamate catabolism; glutamate degradation; glutamic acid catabolic process; glutamic acid catabolism
Parent terms: is a glutamate metabolic process; is a amino acid catabolic process; is a dicarboxylic acid catabolic process; is a proteinogenic amino acid catabolic process
Aspect: biological process
Evidence codes: IBA biological aspect of ancestor; IEA electronic annotation

Genes annotated directly (2):
- GLUD2 (glutamate dehydrogenase 2): involved in, IBA; IEA
- RIMKLB (ribosomal modification protein rimK like family member B): involved in, IEA
